# KIT human kinase ARCHS4 coexpression

Organism: Homo sapiens
Source: Enrichr library ARCHS4 Kinases Coexp
Set type: genes whose expression correlates most with the named gene across public RNA-seq samples
Resource: http://amp.pharm.mssm.edu/archs4

Genes (299):
SLC66A3, SCML2, RAP1B, EMID1, TSN, CALN1, ERG, RBM3, SPINK2, SETDB2, NUDT21, TESMIN, RP11-420K14.2, TCEANC, PTPN12, ADAD1, FLT3, TRPM1, RPLP0, CCT4, SYCE1, FRG1GP, AMD1, REST, NSMAF,
SNX5, BSPRY, IL22, CPA3, MSH2, RP11-420K14.3, UNG, AL592183.1, PRKACB, CBLL1, TRIM6, GBA1LP, INTS8, PNLDC1, SPNS3, CCT2, OBP2B, ABRAXAS1, FES, PIWIL1, MYCT1, HMGB1P19, CBR3, SHE, FYTTD1,
LDHAL6EP, GTF2IP4, MKRN1, RP11-1217F2.22, HERC5, EIF3E, FAM222B, TNFSF4, MAP7D2, RPL3, TBC1D1, RPS6, SLC45A2, LMO2, FCRL4, ATF7IP2, RPL9P8, FAM30B, RPL5, ANKRD27, LYPLA1, CREBL2, CYTL1, TXK, ELK3,
CD164, SSX2, PRSS57, NCOA7, GNA15, PLEKHB2, VSTM1, GCSAML, SOHLH2, CD244, PIKFYVE, FBXO45, XPO1, STT3B, PSORS1C2, NFE2, COL23A1, SLC24A5, HAUS4, CLUL1, RNF215, ZBTB44, SERPINB1, BEND4, RAP2B,
KLF11, ANHX, TRDC, TMEM245, MVB12B, RPS3A, MYB, TAF5, RP11-255H23.5, KLRC1, CERT1, PIM2, PARP16, LBR, EZHIP, RPA1, NUCB2, CD69, FAM47C, VN1R87P, NAE1, PRKG2, OR3A2, ITGA4, GIT2,
MAEL, RP4-738P11.3, LRRC75A, LNX2, TPTE, EGFL7, CDK6, XPO5, CTD-3074O7.11, DDX4, TRGVB, HORMAD1, ASH2L, NAA30, PCMTD2, CHMP1B2P, SLA, RP11-126O22.1, RBM46, KRT89P, NARS2, RSRP1, CYP26B1, STAP1, PHYKPL,
VWA5A, SNTB1, TAL1, TUBB8P8, RBMXL2, CGGBP1, HEATR5B, TUBBP5, RP11-79D8.2, DDX43, PTP4A1P3, BNIP3P17, ABCB5, ZNF586, TPSD1, MACROH2A1, TNFSF11, MATR3, AC007389.1, RGS16, B4GALT6, CCDC117, PSMG1, SLC22A16, CSE1L,
PDPN, UTF1, CDCA7L, RNF17, BFSP2, SOX17, RP11-561N12.5, NANOS3, S100PBP, TNFRSF18, CCDC171, MIS18BP1, DIPK1B, PIWIL2, RP13-492C18.2, CPNE7, FAM117A, LXN, TTC24, TERF1P2, ACTBP6, RP11-757H14.2, EIF3L, TDRD10, GOLGA8Q,
C5orf47, APEX1, TNFSF13B, AL109927.1, B3GNT2, ANGPT1, TPSAB1, NCR2, CDCA7, DAPK1, TDRD9, GOLGA8N, TPT1, C3orf80, P2RX1, DMRT1, ACADM, MTCYBP22, FRG1FP, FAM30C, RP5-1163L11.2, NCR3, CD34, VPS36, AARD,
MPO, RNF138, LYL1, HENMT1, GORAB, KHDC3L, DCAF4L1, RP11-428P16.2, HDGFL1, TDRD12, GUCY1A1, CARD9, PMEL, AL590762.7, RP11-286H14.4, KRT86, ARMH1, SPG7, ZFP36L2, MLLT10P2, ZNF571, ARRB1, TSBP1, TMEM123, LUZP4,
ST8SIA6, RNF152, CLNS1A, TBPL2, SETMAR, TBC1D7, GPHA2, EXOC3, SPESP1, SOCS4, HHEX, TXNDC12, TSPAN32, ALG8, PHACTR1, AC006033.22, ITGA9, PHKA1P1, FAM162B, RPL10A, HNRNPA3P13, LAP3P2, PROM1, KATNA1, TYRP1,
RPS4X, PTCD3, ATP8B4, TPSB2, ELMO1, GIP, RP11-241F15.10, SH2D1B, MYL6P1, DCAF4L2, SMC3, EEF1G, GNAQ, CER1, NLRP9, ANKRD28, MKRN6P, SPN, NPR3, HNRNPA1P11, CAT, SEPTIN6, GPBP1L1, TRAPPC8
